GO term: brush border
Species: Homo sapiens
Database: Gene Ontology annotations
Description: The dense covering of microvilli on the apical surface of an epithelial cell in tissues such as the intestine, kidney, and choroid plexus; the microvilli aid absorption by increasing the surface area of the cell.
Identifier: GO:0005903
Parent terms: is a cluster of actin-based cell projections; part of apical part of cell
Child terms with annotated genes: brush border membrane (60)
Aspect: cellular component
Evidence codes: IBA biological aspect of ancestor; IDA direct assay; IEA electronic annotation; ISS sequence or structural similarity; TAS traceable author statement

Genes annotated directly (30):
- MYO1A (myosin IA): is active in, IBA | located in, IDA PMID:9858156; IEA
- VIL1 (villin 1): located in, ISS (part of enterocyte); IEA
- CDHR2 (cadherin related family member 2): located in, IDA (part of intestinal villus) PMID:21330445
- PDZK1 (PDZ domain containing 1): located in, IDA PMID:9461128
- SCART1 (scavenger receptor family member expressed on T cells 1): located in, IDA (part of placenta) PMID:22795646
- EZR (ezrin): located in, ISS (part of enterocyte); IEA
- ITPR3 (inositol 1,4,5-trisphosphate receptor type 3): located in, ISS PMID:8288584
- MYO1D (myosin ID): located in, ISS (part of intestinal villus); IEA
- SLC34A2 (solute carrier family 34 member 2): is active in, IBA | located in, IEA
- SI (sucrase-isomaltase): located in, TAS PMID:1717481
- MYO7B (myosin VIIB): is active in, IBA | located in, IDA PMID:24725409; IEA
- SLC34A3 (solute carrier family 34 member 3): is active in, IBA | located in, IEA
- TMPRSS15 (transmembrane serine protease 15): located in, TAS PMID:8052624
- ENPEP (glutamyl aminopeptidase): located in, ISS; IEA
- MYO1B (myosin IB): is active in, IBA | located in, ISS; IEA
- ESPN (espin): located in, ISS PMID:9763424
- SLC9A3 (solute carrier family 9 member A3): located in, ISS
- VCL (vinculin): located in, ISS
- SOAT2 (sterol O-acyltransferase 2): located in, IDA PMID:14615411
- ANKS4B (ankyrin repeat and sterile alpha motif domain containing 4B): located in, IDA PMID:26812018; IEA
- MYL6 (myosin light chain 6): located in, IDA (part of enterocyte) PMID:22114352
- MME (membrane metalloendopeptidase): located in, IDA (part of epithelial cell of proximal tubule) PMID:22272689
- USH1C (USH1 protein network component harmonin): located in, IDA (part of intestinal villus) PMID:21330445; IDA PMID:24725409; IEA
- SLC2A2 (solute carrier family 2 member 2): is active in, IBA | located in, IEA
- PLS1 (plastin 1): located in, ISS (part of enterocyte); IEA
- AQP1 (aquaporin 1 (Colton blood group)): located in, IDA PMID:16133142; IDA PMID:16814974; IEA
- CLIC1 (CLIC family member 1): located in, TAS PMID:10793131
- SLC34A1 (solute carrier family 34 member 1): is active in, IBA
- NHERF4 (NHERF family PDZ scaffold protein 4): located in, IDA PMID:19088451; IEA
- RALGDS (ral guanine nucleotide dissociation stimulator): located in, IDA (part of intestinal epithelial cell; part of apical plasma membrane) PMID:22797597

Genes annotated directly: located in, IEA (33):
- ACTB (actin beta)
- ACTN1 (actinin alpha 1)
- ACTN3 (actinin alpha 3)
- ACTR3 (actin related protein 3)
- ADD3 (adducin 3)
- ATP6V0A4 (ATPase H+ transporting V0 subunit a4)
- CAPZA2 (capping actin protein of muscle Z-line subunit alpha 2)
- CAPZB (capping actin protein of muscle Z-line subunit beta)
- CORO2A (coronin 2A)
- CUBN (cubilin)
- DCXR (dicarbonyl and L-xylulose reductase)
- DIAPH1 (diaphanous related formin 1)
- DNM1L (dynamin 1L)
- EPS8 (EGFR pathway substrate 8, signaling adaptor)
- FLII (FLII actin remodeling protein)
- FLNB (filamin B)
- LCTL (lactase like)
- LIMA1 (LIM domain and actin binding 1)
- LRP2 (LDL receptor related protein 2)
- MYH10 (myosin heavy chain 10)
- MYH14 (myosin heavy chain 14)
- MYH9 (myosin heavy chain 9)
- MYL12B (myosin light chain 12B)
- MYO15B (myosin XVB)
- MYO1E (myosin IE)
- MYO6 (myosin VI)
- NPPA (natriuretic peptide A)
- PLEC (plectin)
- PRKCI (protein kinase C iota)
- SCIN (scinderin)
- SLC15A1 (solute carrier family 15 member 1)
- SLC38A2 (solute carrier family 38 member 2)
- SNX5 (sorting nexin 5)

Further genes annotated to more specific terms (48):
- ABCG2 (ATP binding cassette subfamily G member 2 (JR blood group))
- ACE2 (angiotensin converting enzyme 2)
- AMN (amnion associated transmembrane protein)
- AQP8 (aquaporin 8)
- B4GALT1 (beta-1,4-galactosyltransferase 1)
- CA4 (carbonic anhydrase 4)
- CD36 (CD36 molecule (CD36 blood group))
- CDHR5 (cadherin related family member 5)
- CLTRN (collectrin, amino acid transport regulator)
- CYBRD1 (cytochrome b reductase 1)
- DRD5 (dopamine receptor D5)
- FOLR1 (folate receptor alpha)
- GNA12 (G protein subunit alpha 12)
- GNA13 (G protein subunit alpha 13)
- HSP90AA1 (heat shock protein 90 alpha family class A member 1)
- ITLN1 (intelectin 1)
- KCNK1 (potassium two pore domain channel subfamily K member 1)
- MTTP (microsomal triglyceride transfer protein)
- NHERF1 (NHERF family PDZ scaffold protein 1)
- PEX19 (peroxisomal biogenesis factor 19)
- PLB1 (phospholipase B1)
- PLD2 (phospholipase D2)
- SHANK2 (SH3 and multiple ankyrin repeat domains 2)
- SLC11A2 (solute carrier family 11 member 2)
- SLC17A3 (solute carrier family 17 member 3)
- SLC17A4 (solute carrier family 17 member 4)
- SLC19A1 (solute carrier family 19 member 1)
- SLC20A2 (solute carrier family 20 member 2)
- SLC22A12 (solute carrier family 22 member 12)
- SLC22A5 (solute carrier family 22 member 5)
- SLC26A3 (solute carrier family 26 member 3)
- SLC26A4 (solute carrier family 26 member 4)
- SLC26A6 (solute carrier family 26 member 6)
- SLC27A4 (solute carrier family 27 member 4)
- SLC28A1 (solute carrier family 28 member 1)
- SLC28A2 (solute carrier family 28 member 2)
- SLC28A3 (solute carrier family 28 member 3)
- SLC3A1 (solute carrier family 3 member 1)
- SLC46A1 (solute carrier family 46 member 1)
- SLC5A1 (solute carrier family 5 member 1)
- SLC5A6 (solute carrier family 5 member 6)
- SLC60A2 (solute carrier family 60 member 2)
- SLC6A18 (solute carrier family 6 member 18)
- SLC6A19 (solute carrier family 6 member 19)
- SLC75A1 (solute carrier family 75 member 1)
- SLC7A11 (solute carrier family 7 member 11)
- SLC7A9 (solute carrier family 7 member 9)
- TRPM6 (transient receptor potential cation channel subfamily M member 6)
